Organism: Rattus norvegicus
Source: Gene Ontology annotations
Aspect: molecular function
Evidence codes: IBA biological aspect of ancestor; IEA electronic annotation; ISO sequence orthology

Genes annotated directly (3):
- Gtf3c2 (general transcription factor IIIC subunit 2): contributes to, IBA
- Maf1 (MAF1 negative regulator of RNA polymerase III): enables, IEA; ISO
- Mtor (mechanistic target of rapamycin kinase): enables, ISO

GO term: RNA polymerase III type 1 promoter sequence-specific DNA binding
Binding to a sequence of DNA that is a part of a type 1 promoter that controls transcription by RNA polymerase III. Type 1 promoters are found in 5S rRNA genes, downstream of the transcription start site within the sequence of the mature RNA, and require TFIIIA for recognition.
Identifier: GO:0001002
Parent terms: is a RNA polymerase III cis-regulatory region sequence-specific DNA binding; is a 5S rDNA binding
